Organism: Homo sapiens
Source: Harmonizome dataset DISEASES Text-mining Gene-Disease Association Evidence Scores
Set type: disease
Association: gene-disease associations from automated text-mining of biomedical literature
Measurement: association by text-mining

Genes (28):
CNBP MBNL1 DMPK YIPF7 CELF1 CLCN1 MTMR1 TWNK SCN4A SMARCA5 PCBP2 WNT5B INSR BEAN1 RAD23B COCH NEDD4 HNRNPK SRSF2 MN1 MIR221 SCN3A MTM1 PML SCN8A
TNS1 TTN ODC1

Set: myotonic dystrophy type 2
A myotonic disease that is characterized by myotonia and progressive, proximal muscle wasting and weakness affecting the skeletal and smooth muscles of the neck, shoulders, elbows and hips and has_physical_basis_in the autosomal dominant inheritance of the CNBP (ZNF9) gene containing an expansion of a CCTG repeat in intron one. (Human Disease Ontology, DOID_0050759)
